Organism: Homo sapiens
Source: Harmonizome dataset CTD Gene-Disease Associations (part 1 of 2)
Set type: disease
Association: gene-disease associations by manual literature curation
Measurement: association by literature curation

Genes (6262):
LNPEP, SLC17A6, SLC17A7, SYP, BCL2, MAPT, CHRNA7, IGF2, IL1B, HTR1A, APP, SIGMAR1, CHRM1, GIT1, NPY, VEGFA, GRPR, AVP, PNOC, NQO2, INS, REL, GABRA5, HLA-DPB1, SLC6A3,
SLC6A4, HTR6, HTR7, HRH3, AKAP5, ACHE, PRKN, MIF, MDK, STAT3, CASP3, CAT, FOS, BAX, MAPK1, MAPK3, TNF, JUN, NOS2, CYP3A4, IL6, SOD2, RELA, BDNF, SOD1,
TP53, HMOX1, PTGS2, EGR1, AKT1, CREB1, GSK3B, MAPK8, IFNG, GFAP, ABCB1, NFKB1, CASP9, NFE2L2, CCL2, CYP1A2, TGFB1, CDKN1A, TH, NQO1, CYP2E1, NFKBIA, CCND1, DRD2, DDIT3,
ICAM1, GSR, HSPA5, CYP1A1, GSTP1, GAD1, BCL2L1, GRIN1, FAS, MAPK9, NOS3, MMP9, PENK, ALB, COL1A1, JUNB, MYC, DUSP1, CTNNB1, GPX1, IL2, NR3C1, MMP2, PPARG, NOS1,
CXCL8, ABCC1, FN1, GRIN2B, PRL, GCLC, SNCA, GADD45A, IL10, GAP43, PARP1, AGT, ABCG2, VCAM1, CASP8, IGF1, EGFR, CEBPB, SREBF1, TIMP1, ALDH1A1, PRKCD, EDN1, PRKCA, SERPINE1,
GJA1, CHAT, CDKN1B, NGF, NR4A1, LHB, CYCS, BAD, TLR4, SLC22A2, IL4, TAC1, GRIN2A, GSTM1, CNR1, CRH, CKB, GAPDH, RGS2, FASN, LPL, HSPB1, GSTA4, DRD1, CYP2D6,
CCN2, NUPR1, MAPK14, CCNA2, GABRA1, ESR1, IL1A, PRKCB, ID2, GPT, CAV1, SLC2A1, POMC, MAOA, CYBB, GABRG2, HSPA8, HIF1A, CTSD, HSPD1, GSTM2, FOSB, CTSB, HMGCS1, GSTT1,
HMGCR, FGF2, SPP1, CDK2, PCNA, APAF1, NR1I2, CASP7, GNAI2, DDIT4, CCNE1, ABCC2, G6PD, LDLR, PPARA, TRIB3, PRKCE, MAP2K1, IL12B, CAMK2A, ATF3, EGR2, FOSL1, LEP, CYP2B6,
MMP13, GSTA2, HSP90AA1, SLC7A11, CYP2C9, STAT1, TNFSF10, CDH1, SRC, FASLG, TFRC, FSHB, CYP1B1, GLUL, CPT1A, GPX3, TPM1, CDKN2A, XIAP, EPO, CD44, SLC1A3, BAK1, THBS1, MT2A,
MMP3, GADD45G, CXCL2, ABCC3, APOE, FABP1, COL1A2, ARC, CES2, F3, XBP1, HSPA1A, FYN, CCNB1, IGFBP1, BNIP3, TAGLN, CASP4, MKI67, EDNRB, CEBPA, NCAM1, PPARGC1A, ADORA2A, GAD2,
CXCL1, RAF1, BBC3, UCP2, CYP11A1, IL18, PLAT, SULT1A1, SLC3A2, MTOR, AHR, UCHL1, AR, CRYAB, SGK1, G6PC1, GCLM, MSMO1, CXCR4, VIM, MAP2, ASNS, CASP1, HRAS, IRS1,
LCN2, RB1, SP1, GSTM3, CALR, AKT2, ATF4, SLC2A3, CD40, UGT1A1, PPP1R15A, COL3A1, CASP12, TF, CD14, MAOB, S100A8, CCL3, HSPA1B, TNFRSF11B, CD36, NTRK2, IGFBP3, LDHB, ALAD,
GPX2, TIMP2, SLC1A2, EIF4EBP1, PTK2, HOMER1, COMT, APEX1, SLC2A2, CDK1, CCL5, AIFM1, ITPR1, CSF2, FBXO32, E2F1, MCL1, CYP3A5, HGF, HSPE1, CYP17A1, CCND3, ACTB, MMP1, ADIPOQ,
ODC1, KLF9, HSF1, MT1A, RAD51, HSPA2, PON1, NR1I3, FABP4, SIRT1, CYP2C19, HSP90B1, PGR, ABCA1, TXNRD1, GATA3, BECN1, KLF4, SQSTM1, CYBA, SQLE, PPP2CA, NCF1, XDH, PDK4,
ANXA5, DUSP6, CXCL10, CDC42, ERN1, GUSB, TTR, S100A9, MAP2K2, PDYN, CX3CL1, IL12A, JUND, CYP19A1, PLAU, ACTA2, RET, SRXN1, ACO2, PRKCZ, ADIPOR2, MPO, TGFBR2, TPI1, C3,
VLDLR, MBP, INHBA, MDM2, PLA2G4A, LDHA, GRIA2, ADRB2, SLC16A1, IGF1R, ATP1A1, GCK, TGFB2, SLC1A5, CDK4, NR4A2, SLC18A2, IGFBP4, FOSL2, GSTA1, SOCS3, SOD3, BMP4, ANXA2, NEFH,
NPPA, CLU, EZR, GDNF, ADM, PER1, COL4A1, TNFRSF10B, CHUK, ALDH2, IKBKB, GSTA3, NFIL3, ATF2, CDC6, ALDOA, ENO1, PER2, SPARC, KEAP1, NOX4, CITED2, DNAJB9, RGS4, CFLAR,
F2, LITAF, HMOX2, RRM2, ANGPTL4, CCN1, PDGFRB, CASP2, TXNIP, EFNA1, STAR, HSPA9, GPX4, GAL, BIRC5, GNAO1, TOP2A, GRIA1, IDI1, TNFAIP3, KDR, SLC1A1, ACE, OPRM1, TNC,
PKM, ALAS1, ME1, PDIA3, PGD, SMAD3, CDC20, POR, RARA, FOXO3, HDAC1, TSHB, DKK1, PRDX2, APOB, CCND2, GEM, IGFBP5, BACE1, KCNH2, BCL2L11, ESR2, EEF1A1, GSTO1, KRAS,
IFRD1, HTR2C, DNMT1, NRP1, MAP2K6, CAMK4, UGT1A6, ANXA1, CTSS, UBC, NEFM, CFL1, CEBPD, SLC40A1, ACADM, PTEN, GDF15, MGST1, PNPLA2, FABP3, SCARB1, HSD11B1, GPAM, GOT1, ATP2A2,
IL1RN, SLC2A4, BIRC3, CHRNA4, CASP6, GCH1, TIMP3, HERPUD1, UNG, SCD, HK2, MMP7, SPHK1, TRH, GABRD, CTSL, CXCL12, NEFL, ID3, CIRBP, BID, ERBB3, RAC1, PCK1, PTGS1,
JAK2, TGFA, HNF4A, SLC20A1, ACACA, ADORA1, PTK2B, GRM5, KLF6, TJP1, LOX, TNFRSF1B, MALAT1, TXN, CALM1, ALOX5AP, CHRM2, ARG2, EPHX1, ITGAM, PIK3R1, H2AX, APOA1, IL5, MARCKS,
S100B, UBE2C, MCM2, CCNB2, PTP4A1, ACOX1, EIF2AK3, JAK1, PDGFB, MAP3K5, VWF, S1PR1, TNFSF11, OGG1, INSR, BRCA1, NFE2L1, DNAJB1, RELB, GABRB2, F2R, TNFRSF1A, ITGB1, NDRG1, SLC11A2,
HTR2A, ANKRD1, ACLY, ARNT, GRB10, OPRK1, TUBA1A, S100A4, PLCG1, ABCC5, PLAUR, ERBB2, PDE4B, ABCC4, TGM2, NPPB, TLR2, GCNT2, CCR2, AQP4, CCL7, BTG2, G0S2, FOXO1, MGMT,
APOA4, ID1, CHEK1, PPP1R1B, MEF2C, CKM, SLC6A9, HTR3A, MTHFD2, NES, GPC1, ATP5F1A, LBP, PRDX6, MAP3K6, NCF2, VDAC1, MCM6, PRKAA1, CFD, EIF5, FKBP4, THRA, CD151, BMAL1,
FGF1, DCN, HSD17B4, HSPA4, CYP2A6, CALCA, ATP5F1B, CDKN1C, TKT, SOX4, IFIT1, GRIA3, SERPINE2, RAMP1, ELK1, FLRT2, CYC1, STIP1, RHOA, PLCD4, NTS, S100A11, GPD2, RTN4, ARHGDIA,
COL6A3, CDKN3, ANXA3, ADRB1, CDH11, RYR2, PECAM1, GHR, ENO3, MAP3K8, XRCC1, NTF3, TUBA4A, YWHAE, DGAT1, BIK, IL1R1, GADD45B, CD9, CCNG1, CAPN2, P4HA1, FHL2, DECR1, HSD3B2,
SLC22A7, CD68, ATF6, ALDOC, NR0B2, ACSL1, LIF, HMGB2, AKR1B1, SELENOP, ATM, EDNRA, GUCY1B1, PRKAA2, KRT8, FAM107A, DLG1, GSTT2, IRS2, RORA, POU5F1, PTX3, SFRP2, PGF, CLDN1,
ITGA5, PPP3CA, RND3, CALM2, PHGDH, SLC30A1, IDH1, DNMT3A, BCHE, INSIG1, ECH1, PLTP, CPE, CDK5, ARG1, SFPQ, COX6A1, MYL1, NGEF, PDK1, SCNN1A, BAG3, PSAT1, RUNX2, EGF,
AVPR1A, CTSK, CYP7A1, CDC25C, SLC32A1, GRIK5, GLRX, ENO2, NFIX, CRP, RAMP2, CP, FABP5, MYH7, NFKB2, FGFR1, BGLAP, MET, MFGE8, VIP, FLT1, MGLL, PYCARD, RELN, MAP2K3,
HMGCS2, GNAS, FKBP5, CTSC, PDIA4, KNG1, PIGA, GABRA4, SLC22A5, GABRB3, MAPK10, PARK7, CFTR, ASS1, NME1, DLG4, GRIK2, TGFB3, IVNS1ABP, EMP1, NGFR, PLCB1, EFHD1, ARRB1, UBE2B,
FTH1, RRAD, STC2, ALOX5, OLFML3, GRM1, IFITM1, ZBTB16, ADCY7, MME, ADRB3, CD80, PPIA, IER3, DRD4, RXRA, BTG1, PRNP, CREM, PDGFA, BHLHE40, DNMT3B, IDH2, FGF21, TTK,
HDAC3, ARF1, CREBBP, EFNB3, PLIN2, CDC25A, PPARD, ALCAM, BHMT, FCGR2A, CAMK2D, ACSL5, PDGFRA, OCLN, AFP, HBEGF, THBD, HRH1, TUBB, DEPP1, LMCD1, SPAG5, SLC6A2, DSC2, TNNC1,
TGFBR1, FGA, NAMPT, RPS6KB1, GRN, NUSAP1, KLF10, CLDN4, UGT2B17, ROCK1, SOX18, SPSB1, AURKA, NRXN3, PMP22, CSF1, GLS, ALPL, ZFP36, EEF2, MAP1LC3B, CDKN2C, MT-CO1, IFI30, CSNK2A2,
MT-CO2, SLC25A1, GM2A, CA2, PGK1, MTTP, SLC5A5, HTR1B, SNAI1, ACP5, GNB2, NAIP, UBB, BCL10, ITGB3, IL13, TMSB10, GRIN2C, TUBB2A, MMP14, NRG1, CCNF, SESN1, EPHX2, CES1,
TK1, HHIP, SLC6A6, NEDD9, CBR3, TCF4, CHAC1, TFF1, CDKN2B, AQP3, REN, SDC4, PHB1, EIF2A, TACC3, SPON1, GMFB, CXCL5, ANXA4, MGST2, MXD1, NUCLEOLIN, SLC1A4, CHRNB2, DCXR,
PAK1, FUBP1, THY1, MYBL2, IGFBP2, PLK2, FADS1, CD83, CENPF, VHL, ERCC5, NOCT, PDLIM7, GFRA1, SREBF2, CAPZB, PLA2G2A, NFKBIB, KLF5, UCP1, COX6A2, L1CAM, PMAIP1, TPD52L1, USP18,
SAA3P, PNRC1, CSRP3, CSF1R, KLHL24, RCAN1, TAT, ELOVL6, ATP5F1D, PDCD5, DPYSL3, LMO7, ARHGEF7, EFNB1, DYNLL1, RASA3, MAT2A, GPD1, FABP7, VASP, ERCC1, CYP8B1, GSTM5, CPT1B, LGALS3,
PLPP3, GAS6, LEF1, GLO1, PLSCR1, STX3, PPP3R1, CHEK2, ETS2, MAP1B, PLK4, NR1H3, NTRK1, USP2, ACO1, TCF7L2, GRIK3, SDHA, DHCR7, MAFF, SESN2, INHBE, NPR3, LY6D, SLC2A5,
BIN1, ST13, PKLR, RBP1, DIO2, GSS, SLC22A1, SELE, PROCR, GNB1, LUM, AREG, TNFRSF25, PRKCG, ST3GAL1, SMAD1, POLA1, NRF1, MSH2, LTF, MT3, HSD11B2, TSC22D1, DNAJB4, NR3C2,
DPP4, KLF2, ZFAND2A, YWHAH, PDHB, CACNA2D1, SYNE1, FZD7, SRSF5, MASP1, PPP1R2, NRN1, KLF13, HSD3B1, FBN1, MYCN, ACAT2, AQP1, CCNE2, PTCH1, LPAR1, SERPINA3, CIDEA, DNAJA1, BUB1B,
CD74, SLC12A2, GPER1, POSTN, SLC39A8, APLP1, RRM1, HDC, SHMT2, PIK3R3, DLAT, SERPINB2, CYP7B1, KIF20A, DDC, SCD5, STAT6, TFPI2, SLC6A8, PLP1, PAX8, HINT1, BZW1, YAP1, DGAT2,
PSEN1, CXCL3, PLK1, CYP2C8, LAMB1, COX5B, FZD2, ITGA2, NOL3, UCP3, CD47, CDC25B, THRSP, LIPC, DVL1, KAT6B, THRB, SDHB, ATP1A3, KITLG, ARAF, ENC1, BOK, BCL6, SMAD7,
TFAM, PLN, ACTC1, CXCL14, FADS2, S100A6, EHHADH, PCK2, TXN2, COL6A1, AK4, HNRNPA2B1, GSTK1, SLCO2A1, TANK, MYL2, PRKCI, IFNB1, ADAMTS1, LYN, HK1, PLOD2, RNASE4, GSN, SOCS1,
LIFR, HDAC2, PRKACA, GABRA2, UGDH, CCK, EIF4E, TSC22D3, TNFRSF11A, CDK6, RPS6, ABAT, PF4, PHLDA3, ATF5, TUBB6, GHRL, NFIB, PPAN, IGSF1, ADRA2A, PTHLH, CCL20, PSMB2, MB,
BCL2L2, IHH, SLC27A1, TDO2, EIF2AK2, DAB2, MDH1, GPNMB, EP300, PFKFB4, CX3CR1, ELOVL3, KIF15, B2M, LSS, UGT1A8, IL33R, TENM3, HSPH1, LGALS1, NANOG, DAPK3, DDX5, CD86, NR1D1,
IL17A, SOCS2, ITGAV, RGS5, CTSH, EGR3, IGFBP7, ATP1A2, TNFAIP2, CCN5, PA2G4, MYH6, VCAN, SAT1, WNT4, NEK4, TCF7, NDRG2, EIF2S1, TRAF2, RBM3, NBL1, IDO1, STMN1, AGTR1,
SERPINH1, HADH, HSP90AB1, NR2F1, EEF2K, TYMS, NDUFV2, PERP, FBLN2, CARTPT, MYO5A, ADCY9, LAD1, PBX3, SART1, CCNA1, MCM7, NTN1, TNFRSF12A, CD38, SLC22A3, EEF1G, P2RX7, CSTB, PRLR,
LCAT, ALDH3A1, SLC7A5, CYP51A1, SERPINA6, ASL, MAP2K5, EIF4G2, PSMC6, TGFBR3, DDX17, ITGB5, CLK1, COL5A2, ACTG2, WIPI1, MYH10, ADORA2B, PLD1, AGER, ATRX, RBP4, KIF23, HPCA, SLC17A8,
NET1, MEF2A, SOX11, E2F3, STAT4, PIM1, KRT5, BAG1, MAL, NUCB2, SLC38A2, BMP7, GATA4, CCL4, ITPKA, NDUFS4, MYOG, TNFAIP6, BMP2, PBK, FCGR2B, ERRFI1, MSH6, PRKAR2B, FCER1G,
MKNK2, HSD17B12, CCN3, CH25H, GSK3A, IFI27, ERBB4, PSMB4, CYP26B1, RSAD2, SMOX, EFNB2, DHCR24, GH1, HPRT1, FDFT1, CD3E, CYP26A1, OGDH, LCK, GNAI1, C1QA, DHFR, SCN1A, STBD1,
COX8A, NPY1R, IL6R, ETFB, CACNA1G, IFNGR2, TUBB3, GAST, DUSP10, MVP, MECP2, TEK, MIR150, ABCC6, WEE1, NRP2, DDB2, DIABLO, MMP8, FLNB, KAT2B, HRK, SLC39A10, DBN1, DAP,
SUCLG1, EMILIN2, SERPINB1, LYZ, NEUROD1, KRT17, NFAT5, DBH, ZFP36L1, GSTA5, PFKFB3, MRAS, H19, PCDH7, CACNA1C, CS, ENPP2, RAN, UHRF1, NEDD4L, TNNI3, SELP, CTPS1, ATXN1, GJA4,
CLTB, DAP3, HES1, ZIC1, WFDC2, COL12A1, HNRNPH1, PRDX5, BSG, PDLIM1, CELF2, VDAC2, BDKRB2, ERP29, AMPD3, TBXT, PAX6, SLPI, ORM1, COL2A1, ABCB11, COX6C, SLC6A12, MT1X, PDIA6,
ATP6V1B2, DRD3, ACACB, LRP1, EIF5A, RASD1, ENTPD5, DIO3, BGN, VDR, TMPO, HAL, CBS, WAS, MADD, PRKAG2, PEX2, MGP, IKBKG, PHLDA2, FKBP1B, CALB2, MBD1, RRBP1, NPC2,
EPOR, AXIN2, PVALB, CCT2, IRF9, GOT2, ABCG1, DUSP5, ISLR, MAT1A, AGTR2, CENPA, SLC10A1, TMSB4X, EDN3, PTPN6, RRM2B, ZFP36L2, KLK6, EFNA3, PLEKHF1, UBE2D2, CMPK2, ACOT7, LMNA,
HPGD, PPP1R3C, ECT2, IFIT3, ALPI, PPIF, CALD1, ADCYAP1, GNAQ, ASPH, MYLK, OLR1, CDO1, DUT, WNT5A, ACSL4, LPIN1, GLB1, LIMA1, LY86, PTPRG, CDH2, MYF5, TMEM63A, SGK3,
TREM2, PHLDB1, HP, P4HB, PTGIS, BACH1, ESRRA, VCL, C1QB, YWHAZ, GSTM4, DUSP4, KRT18, AURKB, RHOB, FMO1, PRKD3, DKK3, SYN1, CNTF, PLCE1, SLCO3A1, PNPLA3, RCAN2, RGS16,
OPRD1, AKAP12, TGIF1, LAMB3, LGALS3BP, LEPR, FOXN3, ITGB2, RGS17, PIP4K2A, REV1, HMGB1, OXT, MYD88, CNN2, COX7A2, KDM4B, CLIC6, S1PR5, ATG3, MGST3, ETS1, ACTA1, PROM1, RPSA,
FAAH, XRCC6, PLOD3, ATP5PD, SULT1C2, NABP1, OLFM1, KLF15, PPP1CA, IQGAP2, EIF4B, PRSS8, MT1G, TNS1, TOB1, PSMC4, COQ8A, AKR1D1, GRB2, TERT, NFKBIZ, NRIP1, NREP, FST, MCM5,
PTGES, PLCD1, CCAR1, GRM2, SCG2, TRADD, PAICS, SRM, CTH, OAT, CCR7, PRDX1, HDAC4, RAPGEF4, CTTN, CACYBP, TRAP1, ITGA6, FOXM1, SLC22A6, BEX4, SERTAD4, MTMR7, SYT11, PSMB8,
CALB1, MT1E, NUF2, SHH, CD63, SFN, HEXB, ADA, RASA1, SDS, IFI44, PMEPA1, EIF3A, CRK, CA12, OPRL1, DICER1, CD4, GDF10, LRPAP1, FGF12, IRX3, NPTX2, BMP5, CD163,
GRIN3B, DFFA, GRIK4, UBE2I, FOXA2, HHEX, SST, CHRM3, CCNG2, H6PD, PPIB, COL6A2, MXI1, GNA13, CBL, MDM4, LRG1, BHLHE41, AKR1C3, CST3, PROC, ZNRF1, HDAC7, NTNG1, ELN,
TSC2, OSMR, ANGPT1, FMO5, CSF2RA, TUBB4B, ARHGAP5, CYP27A1, HSPB8, UQCRC1, NDUFS1, THBS2, HTRA2, CKS1B, EBP, ADAM17, TNFSF9, PSMC5, UGCG, NFATC4, PKIB, CAMK2G, PLPP2, SLC9A3, FXYD7,
PTPN11, MAP2K4, SLC39A14, PLK3, INHBB, TRHR, ADCY8, OTX2, STRIP2, MIB1, MTF2, TGIF2, ACSL6, CFB, DIO1, AKR7A3, CGA, SLC25A20, BNIP3L, MAP3K1, TAP2, PITPNC1, ENTPD1, PSMD8, ARL4C,
MAP2K7, CHD2, DTNA, PRKAB2, COLEC12, SLIT2, HIGD1A, DNAJA2, BCAR3, HBB, DLGAP5, ALAS2, SERPINA7, CPEB1, MPC2, LIG4, GRIK1, RAB15, ABHD11, CHI3L1, GRB14, SLC13A3, LSP1, SRGN, RGS10,
MYOD1, CYP2J2, MMP11, ANK2, IFI6, NDUFA5, SIRT3, CD93, BMI1, MAPK7, PCP4L1, TPP2, C1S, CSDC2, EFNA2, UGT1A7, HSPA1L, ECE1, ALDH1A3, HAMP, TPM3, PTGR1, SLC23A2, GPAT3, RAC2,
MSN, PDPK1, CEBPG, FGF9, CENPE, BCAT1, DLGAP4, CBX1, MAMDC2, GYPC, SLC4A7, CAV3, POLE, GOLGA4, SMOC2, PTPRE, ABL1, SERPINC1, KCNMA1, MCM10, SPTAN1, COX5A, SIRPA, CD8A, LOXL1,
CEP55, LAMC1, FOXQ1, PTPRD, PTN, FDPS, BCL2A1, OGFOD1, MYCT1, NECTIN3, PFN1, KIF1A, FNDC3B, NDRG4, COX6B1, MAG, PAK2, ACP3, MEX3B, NR1D2, SLCO2B1, DBP, TRIB1, SHC1, SPC25,
IL1R2, KCNA1, GSTO2, ERC2, FBLIM1, TRPV1, TNK2, ARF3, PDK2, ADORA3, PSMD1, NCAPG2, NOTCH1, ITGB4, EGLN3, ECI1, PHLDA1, SYN2, CCT7, ADHFE1, PROX1, ROCK2, CDCA5, SLC25A25, MX2,
BCAR1, TUBB2B, BLVRB, ACAT1, ADSS1, SGCB, FABP6, RERG, SIVA1, MTCH1, ACTR1A, PIGC, HAPLN2, GGTA1P, BUB1, CHKA, RACK1, FUS, AK1, TNFAIP8, IER5, SRSF2, ANGPT2, ESPL1, SMC2,
SLC4A2, GNA12, TFDP2, ARRDC2, NSF, KCND2, XRCC3, AK2, PPL, CYP4B1, SDC1, MELK, SLC22A8, BIRC2, ART3, ADCY2, ADIPOR1, PFDN5, GABRA6, KCNJ4, AGTPBP1, PTP4A3, IDS, SYT12, TSPAN5,
FMOD, SH3KBP1, EEF1A2, NCOA4, PDGFC, TNFSF4, CSE1L, PKP2, NTRK3, DTYMK, PPM1B, APOC3, BRAF, NT5E, RACGAP1, CAPN1, BTG3, APOC1, CD59, ACKR3, CXCL9, IDH3A, RASA2, MDFIC, HSPA12A,
GALC, PROS1, SPTBN1, WT1, CYP4A11, ASPM, PIK3CA, GATA6, MAP4, P2RX4, SULF1, TRIB2, DAXX, UGP2, CDH5, PPP1CB, IQGAP1, SEPHS2, SULT2A1, PBLD, GRIA4, SAMHD1, PIK3R2, IFNAR2, DEDD,
MEG3, MARS1, TSPAN4, GIPC1, CCKBR, FOXP1, ARRB2, PSMA1, SHCBP1, ADRA1B, ISG15, VGF, PFN2, PPAT, RGCC, ADAM9, RECK, RORC, ABHD2, FXYD5, HPCAL1, SEMA3C, SPARCL1, ALDH9A1, GABBR1,
CKAP2, AHCY, NINJ1, IRAK1, ISG20, IL7, SELL, SYT7, POU4F2, POLR3B, RND2, SPEN, NXPH3, CD24, THNSL2, SH3BGRL, DARS1, PLCG2, CSF3R, PDE10A, CLN8, PBX2, MLLT3, CIDEB, AP1G1,
TSPO, PRIM1, TBXA2R, PAWR, CLIC4, TFDP1, TRAF1, HADHB, SRSF1, TNFRSF19, CAMKK2, CDC34, PRIM2, FZD1, PPBP, CYP21A2, PRKDC, PEBP1, MCAM, GABRB1, PSMA2, MX1, FABP2, CES3, APCS,
CYP11B2, SYNPO, ZFPM1, ZMIZ1, CTNND2, JDP2, PLXNB2, EIF2B4, PTPRR, SEMA3B, VASN, UNC5B, PINK1, TFAP2A, MAPK13, FUT8, RHOU, LGALS8, ETFA, COL8A1, ATP2B2, SYT5, COX7A2L, TP53I11, LIN7C,
TMX4, NRAP, PCSK1N, CYP24A1, EPCAM, EREG, CPT2, MYL9, PSMB9, PVR, PRSS23, PPARGC1B, BDKRB1, NDC80, SMAD2, KIF2C, DMRTA2, FANCI, TWIST1, SPRR1A, PTPRK, ST3GAL5, ITPR3, DUSP8, RGS9,
VAV2, PPID, BMPER, CALML4, REEP5, GALNT3, ELK3, ESPN, ZMYND8, PSAP, ASAH1, ACADL, CSNK2A1, SFTPB, ATR, ADD3, GCG, LMNB1, SLC19A1, OTUB2, SLC6A11, PKN2, SEPTIN8, RAB3C, SLC2A6,
IL2RA, PCSK6, LY96, POLG, MAP4K4, GPT2, CRIP2, SLC25A5, NFIC, SYT9, FCHO2, NEUROG1, IL33, MORF4L1, PCBP3, SULT1E1, RAD50, GRK6, TOMM40, TUBA8, PELO, NPAS2, KCNB1, ENAH, TBX21,
ELOVL1, HIPK2, PNP, SLC22A4, FMO3, SOX9, NAT1, RGS1, GRK5, CCNC, CHPT1, TM4SF1, DUSP2, APLP2, HAO2, HSD17B2, FTL, BCL3, RFC3, RHOJ, NR2F2, SLCO4C1, SRR, TFPI, TMEM47,
MIR21, BAIAP2L1, SULT2B1, CD81, LPP, PITX2, KDM5B, CARD10, GPM6A, FAM13A, SORBS1, OPTN, NID1, INHA, DMBT1, AGR2, TOP2B, ETV5, IFNA1, LIPA, LIPG, CCNL1, ACAA2, PPP1R12A, SMAD4,
ARRDC3, MUC1, LTB, NKAIN1, TAC4, RAB11FIP2, PRRT1, XRN1, SKP2, NR4A3, PLG, CPN1, SLC25A33, GDPD3, MAPKAPK3, ARHGEF2, PRPS1, MYO1E, PAX3, ACVR1C, CCN4, GAS2, ITGAX, GLDC, NT5DC2,
CHRNA5, FSTL1, RRAS2, SLCO1B3, TAGLN2, RBPMS, PSMB5, XRCC5, CDCA8, RPL6, SORD, ATRNL1, GRM3, NAPA, SHB, QKI, SLC6A1, PTPRU, CLSTN1, SRP9, HEYL, TNNC2, HAVCR1, AKR1A1, CCL11,
A2M, PFKP, SC5D, ABCG8, ENDOG, LIG1, HYOU1, LXN, MRC1, EIF4G1, PGAM1, KPNB1, COX4I1, ILK, PPM1D, STAT2, CKS2, KIT, PRKAR2A, NUCKS1, CRABP1, ENDOD1, STEAP1, ABCA5, ADRM1,
SARS1, KCNJ6, TNNI2, UCK2, PEA15, CBR1, UBD, PTH, CEACAM1, CYB5A, CALM3, PSMD12, ISYNA1, PFKL, PRKACB, TRAF6, TP53INP1, F8, BEX1, DCX, IGSF9, APBB1, S100A14, SLC25A24, NDUFB3,
RNF34, VAMP4, NOD1, RNF213, MIR200B, LYSMD2, DAPK1, IL6ST, FGFR3, GJB1, SLK, ANTXR1, SNCG, ARHGAP29, CPD, TRIM24, GALM, TRAF3, HMGN2, SIRT2, MACF1, NEXN, CRYM, PAK3, S1PR3,
MYOF, PNPLA8, DECR2, FHL1, ANPEP, PHYH, LOXL2, PLS3, EIF4A1, PSME1, C9, KL, MMP12, MCM4, CISH, ART4, MAP1A, ADCY3, UBA2, SSR2, HNRNPC, DCAF8, LARGE1, CUX2, TPH1,
MAGED1, ARPP21, SNAP29, USF2, EFNA5, TM6SF1, C1QTNF4, ATF7IP, CADPS2, SLC47A1, PDCD4, CENPU, ITGB3BP, YARS1, IRF3, NDUFAB1, SRPX, RBMS1, PEX11A, ANXA6, OXTR, CROT, SOX2, SULT1B1, FEN1,
MAFB, RASSF1, DNAJC3, ARTN, FBXL3, PICK1, MIR222, DPF1, IFI27L1, TRHDE, ABCB4, AIF1, PAFAH1B1, JUP, RPS6KA1, PRMT1, IFIT2, ZEB1, CANX, HELLS, TBX3, N4BP2L1, SOS1, HOPX, SLC12A4,
UBE2L3, PTPN3, FOXP3, PSEN2, PLXNA2, TPMT, CHGA, ATXN3, H1-10, OAS1, DLK1, PHIP, ATP1B1, NR1H4, KIFC3, ULK1, SCAF11, TMCC1, ITPK1, INPP5D, EIF1AX, CHGB, PPP1R15B, RALGPS2, TLE3,
PLEKHA2, KRT19, PLA2G7, SLC27A2, UGT1A9, P2RY2, PPP3CB, RASL11B, SSR3, SLC7A8, TIMM10B, PYGB, WWTR1, MARCKSL1, SLC15A2, DUSP14, SPC24, HNRNPL, SLC75A1, TUT4, NSD3, SHOX2, VAPA, NELFA, SENP7,
PMF1, PAX2, TUBGCP3, YWHAG, CRHR1, TNFRSF21, ELF3, ACTN2, TLE5, FCHSD2, PLLP, TCF21, FZD8, BMP2K, REEP3, MYL6, CDR2, CACNB3, TFB1M, MOCS1, MBNL3, SCARA5, NDUFS2, PTPRA, FAABTP,
PPM1G, COPE, SEMA4D, BCAP31, ARHGAP30, KPNA2, DHRS3, AOX1, ACOT1, ASPHD1, VBP1, RARB, EHMT2, SERPINI1, CD52, DACT1, CDK5R1, RABGAP1L, RRAS, NPPC, PPM1A, TNFRSF10A, SNAP25, RBBP4, TMPRSS2,
COL18A1, FGF7, F5, UGT1A3, HLA-DQB1, KCNA3, GDI1, SLC38A3, NID2, RFC1, HIF3A, GRINA, NOG, CSF2RB, KCNK1, LAMP1, LIMK1, FLNC, EIF2S2, ATP2A1, BCR, KLKB1, OXCT1, H4C16, PLSCR4,
CACNA1A, SGPP1, HOMER2, COBL, PTPRO, MLPH, CD48, BLNK, SOCS5, STX1A, PCSK9, FAT1, DCLK1, IER2, LRRN1, RREB1, BCAS1, MAPK15, RBM19, EPAS1, IGF2R, NOX1, WARS1, SNAI2, KYNU,
ELOVL5, MRPS6, BBOX1, CREG1, GAB1, FBXO30, LRRFIP1, LTBP1, VAT1, NFATC3, UGT1A10, TNNT1, PRTN3, SALL1, HCRT, MR1, CLK4, DLG5, FGF5, ITIH5, ATP2A3, PLEKHB1, MATK, FA2H, MED13L,
KCNAB1, SYVN1, SRPK1, SATB2, PTGDS, PRKG1, RPS6KA3, NRAS, PTPRF, HNF1A, MTR, NOVA2, SPOCD1, HNRNPA1, EMP2, CLIC1, ATP5PO, MAPK11, TRAF4, TNS3, DDR1, CCPG1, FNBP1, RAD23A, RANBP1,
HSDL2, FBP1, DES, QARS, TFAP4, ATP10A, B4GALNT1, MANSC1, SAP30L, SIN3A, PELI2, CAMK2B, UBE2T, SAA1, SLC38A1, TMTC2, ATP5PF, ATP6V0C, WNT5B, SEMA6A, MUTYH, SAP18, CSDE1, PDE1A, FBXO45,
CMTM5, PSMB6, GSDME, RIPK2, LGMN, GNE, RASGRP1, AK3, SP3, NF1, TMT1A, COL7A1, UQCRC2, GLI1, IL16, SOAT1, HNRNPDL, ALDH1B1, ACADVL, SERPINF1, TALDO1, INSIG2, CDC37, ADAP2, MIR155,
CDK20, UPF1, SNED1, MAPK4, OSM, LAIR1, TAGLN3, ITM2B, TP53BP2, GNA14, ATP6V0D2, MMP16, HNRNPH2, GET1, ST8SIA4, REM2, MRPL20, FMN2, SP7, SUCLA2, VASH1, MRPL33, IKBIP, GSTZ1, GAMT,
DSP, HNRNPK, RPA2, AGO2, SLC7A7, GPRC5A, IL23A, DDIT4L, PPP2CB, SLC25A4, HTRA1, DYNLT2B, CAPSL, NPTXR, SEC14L3, CHID1, TNFRSF10C, GLRA2, VEGFC, RND1, PTMA, LIPE, WWOX, STK11, ACAA1,
OGA, ACADS, MAP3K7, DBF4, CSNK1D, CORO1A, CASP10, POU2F1, STK39, QPCT, USP9X, CTSZ, PDP2, MYBBP1A, ARHGAP26, TBK1, KPNA3, PCYT1A, GALNT10, SMTN, EIF4EBP2, MAP3K4, COL15A1, MAGED2, BACH2,
SLC3A1, DRAM1, WFS1, RPL41, RNF13, CLDN11, COL11A1, GGT1, RUNX1, IFNGR1, MOK, FZD9, RALB, GRM7, MLF2, LILRB3, GAK, NARF, LRP11, UBE2E2, PDX1, DCT, NFKBIE, HPN, OTC,
H2BC21, PSMC3, LASP1, IFITM3, ARHGDIB, NEDD4, GLUD1, CRAT, OPA1, RGS19, KCNK5, MATN2, ME3, ACAD9, POLR1B, NDUFB2, LGR5, HMGN1, TGFBI, AIFM2, FILIP1L, LTBP4, FNTB, AGL, DAD1,
ASIC2, CD70, TG, CXADR, CSAD, ATP5MC1, ATP7A, USP6NL, DNAJB14, RASL12, REEP2, DDAH1, ECHS1, XPA, XPNPEP3, ASPSCR1, VPS8, GUCY1A1, SCP2, PTTG1, GAS2L1, CD27, CLEC4E, ARHGAP45, PNMT,
TICAM1, ANGPTL6, MMP17, GNB4, MYRIP, NDUFB5, SH3GL2, CAND1, CHDH, SENP6, MIR146A, SCN2B, CEP68, TIMM10, SBSN, SOCS6, GPR88, BEX3, TUBA1C, MIR34A, DDX6, TRPM4, PRDM2, MPZ, FGD4,
IL12RB1, PTPRN, DEFB1, RTKN, S1PR2, MYO5B, PSMB10, ARL6IP5, ANKRD12, KCNJ8, APLN, MDH2, BMPR2, NCOA2, JAG1, CHRNA3, KLK3, RGS3, NBN, SHMT1, IL2RB, ASPA, H2AC6, CHORDC1, PALLD,
PDE4D, CLMN, NFYA, GALK1, OMD, PGM2L1, SLIT3, NPL, VEGFB, GNRH1, SLC20A2, PCLAF, CPNE8, OSBPL1A, TUFM, PYCR1, GNAI3, TRIM63, RAI14, PCCA, TFF2, SELENOM, KCNA4, RASGRP2, TMEFF2,
WDR3, CBX6, DVL2, RAB8A, ACAD11, PTBP2, MAP4K1, FEM1B, NDUFB4, MAS1, KDM5A, NDUFA6, RBM4, NR2C2, AIF1L, BNIP1, CD5, REG3G, ARHGAP10, LYPLAL1, ANO3, MYH3, IL15, UPP1, CYP3A7,
ATP2B1, CSF3, LSAMP, TESK2, ICAM5, SLC10A6, TMEM125, FBXW2, MRPL53, SIM2, MIR375, SRGAP1, SMTNL2, GRID1, TBC1D24, FGFR2, HMBS, CHRM4, LCP1, WSB1, CNN3, VTN, GBE1, BLM, AKR1C1,
HSPA4L, VNN1, PDE5A, LAMC2, BRCA2, ADCY6, SLC25A30, FANCC, PPP1R14A, KISS1, CALCRL, CTNND1, ARL4D, TSHZ1, PMVK, PSD3, NAB1, ST14, MCF2L, SMPDL3A, RALGDS, IRF8, SLC2A9, SERPINB5, DST,
ANG, SLC39A4, ATP6V1A, GAS1, LY6E, HSD17B1, MUC5AC, DENND2B, GHITM, KCNA2, CKMT2, PLCD3, CLEC4D, NODAL, AP3M2, GLRX2, IRAG2, HSF2, RORB, TRRAP, GDPD1, FUT4, MT1M, PDGFD, ATP6V1C2,
NRXN2, RRP1B, GGCX, CETN3, SAC3D1, ABTB3, CDX2, DEPDC7, RANBP2, MIR494, ZNF552, RAB27B, PLAC8, ITGB8, POLD4, DDAH2, CD3D, DYRK2, HMGN3, GPR137B, KRT23, CAMP, TARS1, AKAP1, COX7B,
TXNL1, SLC4A4, ACOX2, MAFK, VCP, SSTR2, SELENOW, GABBR2, FOXA1, UMPS, RAB31, SPRY2, CAMSAP1, FADD, EDA2R, WDR75, KCNE4, VPS26A, DDN, TIMM17B, DOLK, SLC31A1, CD40LG, NTN4, OAZ2,
SPTBN2, UFM1, SH3YL1, NXN, AMPD2, EYA4, CDKAL1, TCEAL8, SFXN3, ADAMTS2, CUL5, DDX3Y, YWHAB, DNAJB6, HSD17B10, CSRP2, HRH2, SORT1, GINS2, TIA1, SORBS2, AP1S1, MLXIPL, FGG, EGR4,
CUX1, GRK3, PGM3, CSTF3, TIPIN, ABCG5, TEF, XAF1, CLTC, MYO6, SLC12A1, PSME4, RAD51AP1, LHCGR, E2F8, RBL2, SERPINA1, CCL17, CCL22, SOX17, H1-0, PRC1, MAF, ITGA1, CPEB2,
CD53, B4GALT1, FZD5, SLC51B, PRKAR1A, PPP1R3B, ARID5B, TRPV2, ADAMTS5, IFITM2, ESM1, RNPEP, BST2, PTPN14, WNT10A, CPLX2, MRPL18, AP2B1, PCDH18, BUB3, METRN, ARHGAP24, GNA11, SLC27A4, POU3F1,
MOXD1, SLC25A23, APCDD1, RASSF5, TOR1A, CXCL6, COXFA4, SH3BGRL3, AMHR2, PHLDB2, ST3GAL2, CAPN6, ITGA4, CRCP, BCL2L12, GRIN3A, SNAPC3, SYN3, TCF19, PSTPIP1, IRX2, PITX3, TPH2, EMC3, DHX33,
CXCL11, ZBTB22, STRN4, SHPRH, TMOD2, MAD2L1, DBI, MVD, GBP2, KCNA5, PLA2G12A, ANTXR2, JMJD6, GALE, SLC38A4, MID1IP1, FTCD, P4HA2, SPINK1, SQOR, ALDH4A1, CRY1, FAM107B, GPR6, GRID2,
TP63, KIF11, PDXK, LAMP2, DLD, SLC16A6, TLR3, ABLIM3, PPA2, GFM1, EPRS1, AGPAT4, RDH10, TLN1, MPP7, SLC39A11, GRIN2D, WLS, ACIN1, SLC30A3, TRIAP1, ATP9A, PPP2R5A, PCBP1, CREB3L3,
SAA4, GOLM1, RPS9, ACER2, AQP9, HMMR, NCOR1, ACTG1, JPT1, PSMB7, PSMB3, NFYB, CDCA2, PLAA, TFAP2C, UBE2D3, CAVIN2, MAPK12, CLCA1, PTBP1, AOC1, LTBR, GNG11, MTHFD1L, SLC16A3,
ENPP3, CLIP1, GAS7, CPS1, AKR1C2, RGS7, SIAH1, ABCA2, UCK1, HBG2, GOLGA8A, EPB41L1, PHF20, VWA1, PGS1, PLXND1, OSBPL5, TANC2, POLR2L, NDUFB11, MSR1, SDF2L1, FBXO5, AKAP9, ANLN,
ADAM12, GAS2L3, MAP6, SMAD9, CMTM6, SMYD3, SBK1, ZFR, PNKD, TOMM70, SLC15A4, GFOD1, HPCAL4, SMN1, TAOK1, DEPTOR, MYH14, ABR, ANO1, APH1B, ADCY5, CYFIP2, VAV3, CDH17, SIAH2,
ATP5F1E, APRT, IL10RB, CRELD2, SNX10, HACL1, TCF3, MANF, BAAT, SRSF3, RPS15, CGREF1, PELI1, TYROBP, PAM, NCOA3, ERCC2, SULF2, CRABP2, PSRC1, PLAGL1, CSK, SERPING1, S100A10, TIPARP,
EVI2A, MAPK6, HCK, UBE2L6, SLC13A2, SVIL, SET, DPYSL4, GBP1, KLC2, CORO2B, KCNC4, PRR18, PCSK2, SSRP1, CDH22, CPA1, CHSY1, RPL9, UAP1, GALNT7, HMGA2, PPP5C, ATOX1, NPDC1,
PEG3, LGALS4, NOVA1, CD2BP2, NAA15, DOCK4, HSD3B7, CCRL2, SEPTIN4, P2RY6, PPP2R5C, PTPRS, BBS4, CUL1, TIFA, WIPF1, TRIOBP, CHST8, MPHOSPH8, RSF1, MIR15A, MIR214, GTF3C1, UBR1, GPR176

Gene list: Memory Disorders
Link: http://ctdbase.org/detail.go?type=disease&acc=MESH:D008569
